Organism: Homo sapiens
Source: Harmonizome dataset DisGeNET Gene-Disease Associations
Set type: disease
Association: gene-disease associations curated from genetic association studies
Measurement: genetic association by data aggregation from genome-wide association and other genetic association studies

Genes (36):
NPPB, STX18, ATP1A2, F5, CHDH, MTHFR, APOC3, PQBP1, RPL11, COX8A, G6PC3, F2, ARSD, MYH6, NF1, TAB2, GATA4, TBX5, VWF, MSX2, RENBP, CLNK, MSX1, GDF1, TBX20,
PTPN11, NKX2-5, NNT, GATA6, CHM, CITED2, TLL1, P2RY12, ACTC1, LBX2, F3

Set: Ostium Secundum Atrial Septal Defect
Link: https://www.disgenet.org/browser/0/1/0/C0344724
